Organism: Homo sapiens
Source: Enrichr library Descartes Cell Types and Tissue 2021
Set type: marker genes of a cell type
Resource: https://descartes.brotmanbaty.org/bbi/human-gene-expression-during-development/

Genes (33):
PAX2, C1QL3, LBX1, CPLX4, FNDC1, LRRC38, SLC35F4, TFAP2B, LINC02873, FNDC1-IT1, INHBA, METAZOA SRP, KRT222, LBX1-AS1, SLC6A5, GOLGA6L2, VCAN-AS1, IGFBP5, SLC30A3, CACNG3, NXPH2, CCBE1, ROBO3, LINC00587, PRR35,
SPOCK1, TFAP2A-AS1, NNMT, NPY2R, ALKAL2, NEUROG2, LARGE2, KIT

Gene list: Inhibitory interneurons in Cerebellum
